# dichotomous subdivision of terminal units involved in lung branching

Organism: Homo sapiens
Source: Gene Ontology annotations
Aspect: biological process
Evidence codes: IEA electronic annotation; ISS sequence or structural similarity

The process in which a lung bud bifurcates.

Genes annotated directly (1):
- CTSH (cathepsin H): involved in, ISS; IEA

Further genes annotated to more specific terms (1):
CELSR1

Identifier: GO:0060448
Synonyms: bud bifurcation involved in lung branching
Parent terms: is a dichotomous subdivision of an epithelial terminal unit; part of epithelial tube branching involved in lung morphogenesis
Child terms with annotated genes: orthogonal dichotomous subdivision of terminal units involved in lung branching morphogenesis (1); planar dichotomous subdivision of terminal units involved in lung branching morphogenesis (1)
